# PMC11173094__F3

Organism: Homo sapiens
Source: Harmonizome dataset PFOCR Pathway Figure Associations 2024
Set type: pathway
Association: protein-pathway associations extracted from figures in published literature
Measurement: association by literature curation

Natural products that modulate specific proteins in the molecular pathway of inducing and inhibiting ferroptosis (Pathway Figure Optical Character Recognition, )

Genes (48):
- ACSL4 (acyl-CoA synthetase long chain family member 4)
- AIFM1 (apoptosis inducing factor mitochondria associated 1)
- AIFM2 (AIF family member 2, ferroptosis suppressor)
- ALOX12 (arachidonate 12-lipoxygenase, 12S type)
- ALOX15 (arachidonate 15-lipoxygenase)
- ALOXE3 (arachidonate epidermal lipoxygenase 3)
- ATF3 (activating transcription factor 3)
- ATF4 (activating transcription factor 4)
- ATG5 (autophagy related 5)
- ATG7 (autophagy related 7)
- CP (ceruloplasmin)
- DPP4 (dipeptidyl peptidase 4)
- EPAS1 (endothelial PAS domain protein 1)
- FTH1 (ferritin heavy chain 1)
- FTL (ferritin light chain)
- FTMT (ferritin mitochondrial)
- GCLC (glutamate-cysteine ligase catalytic subunit)
- GPX4 (glutathione peroxidase 4)
- GSR (glutathione-disulfide reductase)
- GSS (glutathione synthetase)
- HIF1A (hypoxia inducible factor 1 subunit alpha)
- HILPDA (hypoxia inducible lipid droplet associated)
- HMOX1 (heme oxygenase 1)
- IREB2 (iron responsive element binding protein 2)
- LPCAT3 (lysophosphatidylcholine acyltransferase 3)
- LTF (lactotransferrin)
- MAP1LC3A (microtubule associated protein 1 light chain 3 alpha)
- MAP1LC3B (microtubule associated protein 1 light chain 3 beta)
- NCOA4 (nuclear receptor coactivator 4)
- NEDD4 (NEDD4 E3 ubiquitin protein ligase)
- NFE2L2 (NFE2 like bZIP transcription factor 2)
- POR (cytochrome p450 oxidoreductase)
- PROM2 (prominin 2)
- SAT1 (spermidine/spermine N1-acetyltransferase 1)
- SLC11A2 (solute carrier family 11 member 2)
- SLC3A2 (solute carrier family 3 member 2)
- SLC40A1 (solute carrier family 40 member 1)
- SLC7A11 (solute carrier family 7 member 11)
- SP1 (Sp1 transcription factor)
- TF (transferrin)
- TFAP2C (transcription factor AP-2 gamma)
- TFRC (transferrin receptor)
- TP53 (tumor protein p53)
- TXN (thioredoxin)
- TXNRD1 (thioredoxin reductase 1)
- VDAC2 (voltage dependent anion channel 2)
- WWTR1 (WW domain containing transcription regulator 1)
- YAP1 (Yes1 associated transcriptional regulator)

Study: PMC11173094
Link: https://pfocr.wikipathways.org/figures/PMC11173094__F3.html
